LINC01537 (Homo sapiens): relations recorded in curated interaction databases

LINC01537 interacts with RIPK4 (BioGRID) [PMID 36358656].